TBL1Y (Homo sapiens): relations recorded in curated interaction databases

TBL1Y interacts with CAPN15 (IntAct/BioGRID) [PMID 28514442, 33961781]; CCT2 (IntAct/BioGRID) [PMID 28514442, 33961781]; CCT3 (IntAct/BioGRID) [PMID 28514442, 33961781]; CCT4 (IntAct/BioGRID) [PMID 28514442, 33961781]; CCT5 (IntAct/BioGRID) [PMID 28514442]; CCT6A (IntAct/BioGRID) [PMID 28514442, 33961781]; CCT6B (IntAct/BioGRID) [PMID 28514442, 33961781]; CCT7 (IntAct/BioGRID) [PMID 28514442, 33961781]; CHD8 (IntAct/BioGRID) [PMID 28514442]; DNAJB1 (IntAct/BioGRID) [PMID 28514442, 33961781]; DNAJB4 (IntAct/BioGRID) [PMID 28514442, 33961781]; ELF5 (IntAct/BioGRID) [PMID 35140242]; ERF (BioGRID) [PMID 33961781]; ESR1 (IntAct/BioGRID) [PMID 31527615]; ESR2 (BioGRID) [PMID 29509190]; ETV3 (BioGRID) [PMID 33961781]; ETV6 (IntAct/BioGRID) [PMID 35140242]; FBXL18 (IntAct/BioGRID) [PMID 28514442, 33961781]; FOXK2 (IntAct/BioGRID) [PMID 25609649]; GPS2 (IntAct/BioGRID) [PMID 28514442, 33961781]; HDAC3 (IntAct/BioGRID) [PMID 28514442, 33961781, 35271311]; INTS6 (IntAct/BioGRID) [PMID 28514442, 33961781]; KIF14 (BioGRID) [PMID 31586073]; LRIF1 (IntAct/BioGRID) [PMID 28514442, 33961781]; MAP3K7 (IntAct/BioGRID) [PMID 28514442, 33961781].
TBL1Y interacts with NCOR1 (IntAct/BioGRID) [PMID 28514442, 33961781]; NCOR2 (IntAct/BioGRID) [PMID 28514442, 33961781]; NDUFS6 (BioGRID) [PMID 33961781]; NUDC (IntAct) [PMID 25036637]; PLEKHA4 (BioGRID) [PMID 31091453]; SETX (BioGRID) [PMID 33961781]; SUZ12 (BioGRID) [PMID 24457600]; TAB1 (IntAct/BioGRID) [PMID 28514442]; TBL1X (IntAct/BioGRID) [PMID 28514442, 33961781]; TBL1XR1 (IntAct/BioGRID) [PMID 28514442, 33961781]; TCP1 (IntAct/BioGRID) [PMID 28514442, 33961781]; TRIM67 (BioGRID) [PMID 36215168]; TUBA4A (IntAct/BioGRID) [PMID 28514442]; TUBB8 (IntAct/BioGRID) [PMID 28514442, 33961781]; WDR36 (IntAct/BioGRID) [PMID 28514442, 33961781].
TBL1Y is in a complex with ACTB (CORUM) [PMID 17620012]; BANF2 (CORUM) [PMID 17620012]; CHD4 (CORUM) [PMID 17620012]; DPY30 (CORUM) [PMID 17620012]; EMD (CORUM) [PMID 17620012]; H3C1 (CORUM) [PMID 17620012]; H3C10 (CORUM) [PMID 17620012]; H3C11 (CORUM) [PMID 17620012]; H3C12 (CORUM) [PMID 17620012]; H3C2 (CORUM) [PMID 17620012]; H3C3 (CORUM) [PMID 17620012]; H3C4 (CORUM) [PMID 17620012]; H3C6 (CORUM) [PMID 17620012]; H3C7 (CORUM) [PMID 17620012]; H3C8 (CORUM) [PMID 17620012]; HDAC1 (CORUM) [PMID 17620012]; HDAC3 (CORUM) [PMID 17620012]; LMNB1 (CORUM) [PMID 17620012]; MED4 (CORUM) [PMID 17620012]; NMI (CORUM) [PMID 17620012]; RBL1 (CORUM) [PMID 17620012]; RBL2 (CORUM) [PMID 17620012]; RCOR1 (CORUM) [PMID 17620012]; SAP18 (CORUM) [PMID 17620012]; SMARCB1 (CORUM) [PMID 17620012].
TBL1Y is in a complex with SMARCC1 (CORUM) [PMID 17620012]; SMARCC2 (CORUM) [PMID 17620012]; SPTAN1 (CORUM) [PMID 17620012]; TBL1XR1 (CORUM) [PMID 17620012]; TRIM28 (CORUM) [PMID 17620012].